Organism: Mus musculus
Source: miEAA, miRTarBase mature

microRNAs (1):
- mmu-miR-223-3p

microRNA set: Prkar2b
